delayed onset of transcription during glucose starvation
Schizosaccharomyces pombe, PomBase single-locus phenotype annotations

A cellular process phenotype in which transcription begins later than normal when the cell is subject to glucose starvation. All genes, or a specific subset of genes, may be affected.

Identifier: FYPO:0006355
Synonyms: delayed onset of transcription during cellular response to glucose starvation; delayed onset of transcription during glucose depletion; delayed onset of transcription during glucose deprivation; delayed onset of transcription in response to glucose starvation; delayed transcription during glucose starvation
Parent terms: is a abnormal transcription during glucose starvation

Genes whose perturbation gives this phenotype (2):
- snf21 (RSC-type complex ATPase Snf21): snf21-36 (amino_acid_mutation, Not assayed or wild type, transcript expression level) PMID:28674280
- snf22 (SWI/SNF ATP-dependent chromatin remodeler Snf22): snf22delta (deletion, transcript expression level) PMID:28674280
